Gene list: Droperidol
Species: Homo sapiens
Database: Harmonizome dataset DrugBank Drug Targets
Description: An organofluorine compound that is haloperidol in which the hydroxy group has been eliminated with the introduction of a double bond in the piperidine ring, and the 4-chlorophenyl group has been replaced by a benzimidazol-2-on-1-yl group. It is used in the management of chemotherapy-induced nausea and vomiting, and in conjunction with an opioid analgesic such as fentanyl to maintain the patient in a calm state of neuroleptanalgesia with indifference to surroundings but still able to cooperate with the surgeon. (Chemical Entities of Biological Interest Ontology, CHEBI_4717)
Link: http://www.drugbank.ca/drugs/DB00450
Set type: drug
Association: protein-drug associations by manual literature curation
Measurement: association by literature curation

Genes (2):
ADRA1A, DRD2
